# AG 99

Organism: Homo sapiens
Source: Probes & Drugs

Targets (16):
- LCK (LCK proto-oncogene, Src family tyrosine kinase): biochemical pActivity 4.66
- FFP: biochemical pActivity 4.18
- EGFR (epidermal growth factor receptor): biochemical pActivity 5.18; cellular pActivity 5.0
- KDM4E (lysine demethylase 4E): biochemical pActivity 5.15
- HPGD (15-hydroxyprostaglandin dehydrogenase): biochemical pActivity 4.45
- FBXO3 (F-box protein 3): biochemical pActivity 4.6
- ALDH1A1 (aldehyde dehydrogenase 1 family member A1): biochemical pActivity 4.4
- TDP1 (tyrosyl-DNA phosphodiesterase 1): biochemical pActivity 5.25
- HSD17B10 (hydroxysteroid 17-beta dehydrogenase 10): biochemical pActivity 4.5
- TP53 (tumor protein p53): biochemical pActivity 4.5
- KMT2A (lysine methyltransferase 2A): biochemical pActivity 4.4
- IMPA1 (inositol monophosphatase 1): biochemical pActivity 4.7
- MAPT (microtubule associated protein tau): biochemical pActivity 4.55
- ERBB2 (erb-b2 receptor tyrosine kinase 2): biochemical pActivity 5.19
- MEN1 (menin 1): biochemical pActivity 4.4
- CYP1A2 (cytochrome P450 family 1 subfamily A member 2): biochemical pActivity 4.4
